# mitochondrial membrane fission (GO:0090149)

Organism: Mus musculus
Source: miEAA, GO Annotations indirect mature

microRNAs (3):
mmu-miR-15a-5p, mmu-miR-17-5p, mmu-miR-26a-5p
